# GCCCUAA

Organism: Homo sapiens
Source: miEAA, miRBase Seed family mature

microRNAs (1):
hsa-miR-18b-3p
